histone H4K16ac reader activity
Homo sapiens, Gene Ontology annotations

A histone reader that recognizes a histone H4 acetylated at lysine 16.

Identifier: GO:0140046
Parent terms: is a histone H4 reader activity
Aspect: molecular function
Evidence codes: IBA biological aspect of ancestor; IDA direct assay; ISS sequence or structural similarity

Genes annotated directly (6):
- BAZ2A (bromodomain adjacent to zinc finger domain 2A): enables, ISS
- BRD4 (bromodomain containing 4): enables, IDA PMID:29379197
- DPF2 (double PHD fingers 2): enables, IDA PMID:28533407
- MSL3 (MSL complex subunit 3): enables, IDA PMID:20657587; IBA
- MSL3B (MSL complex subunit 3B): enables, IBA
- TAF1 (TATA-box binding protein associated factor 1): enables, IDA PMID:17996705
